PARP6
Homo sapiens, miEAA, miRTarBase mature

microRNAs (2):
hsa-miR-26b-5p hsa-miR-769-5p
